# nuclear envelope lumen

Organism: Macaca mulatta
Source: Gene Ontology annotations
Aspect: cellular component
Evidence codes: IEA electronic annotation

The region between the two lipid bilayers of the nuclear envelope; 20-40 nm wide.

Genes annotated directly (1):
- CD2AP (CD2 associated protein): is active in, IEA

Genes annotated directly: located in, IEA (8):
ALOX5 APP BCHE CCAR1 IGF2R PTGES SORL1 TUBB

Identifier: GO:0005641
Synonyms: nuclear intermembrane space; perinuclear space
Parent terms: is a organelle envelope lumen; part of nuclear envelope
